Organism: Homo sapiens
Source: DisGeNET, all sources
Class: Disease or Syndrome

Score 0.3 or more (3):
- PEX7 (peroxisomal biogenesis factor 7)
- GNPAT (glyceronephosphate O-acyltransferase)
- AGPS (alkylglycerone phosphate synthase)

Score 0.1 to 0.3 (1):
PEX5

Score below 0.1, mostly text-mined (4):
- FGFR3 (fibroblast growth factor receptor 3)
- LPA (lipoprotein(a))
- MVK (mevalonate kinase)
- FAR1 (fatty acyl-CoA reductase 1)

Disease: Chondrodysplasia Punctata, Rhizomelic
UMLS: C0282529
